Organism: Saccharomyces cerevisiae S288C
Source: Alliance of Genome Resources disease annotations
Evidence codes: IEA electronic annotation; IMP mutant phenotype; ISS sequence or structural similarity

Associated genes (3):
- ATP6 (F1F0 ATP synthase subunit a): implicated, IMP PMID:37083953; ISS based on MT-ATP6 (Hsa) PMID:37083953
- BMH1 (14-3-3 family protein BMH1): implicated via orthology, IEA based on Ywhae (Mmu)
- BMH2 (14-3-3 family protein BMH2): implicated via orthology, IEA based on Ywhae (Mmu)

Further genes annotated to more specific terms (1):
MYO1

Disease: left ventricular noncompaction
An intrinsic cardiomyopathy characterized by distinctive (spongy) morphological appearance of the LV myocardium.
Identifier: DOID:0060480
Synonyms: left ventricular hypertrabeculation; LVNC; ncCM; non-compaction cardiomyopathy
Parent terms: is a intrinsic cardiomyopathy; is a Isolated Noncompaction of the Ventricular Myocardium
Child terms with annotated genes: dilated cardiomyopathy 1S (1)
